Organism: Rattus norvegicus
Source: miRDB v6.0
Method: targets predicted by MirTarget, scored from 50 to 100; a score above 80 is most likely real

Predicted targets, score 80 to 90 (1):
- Dnajb13 (DnaJ heat shock protein family (Hsp40) member B13)

Predicted targets, score 90 to 100 (1):
- Map3k12 (mitogen activated protein kinase kinase kinase 12)

microRNA: rno-miR-541-3p
